GO term: Fc-gamma receptor III complex
Species: Gallus gallus
Database: Gene Ontology annotations
Description: A protein complex composed of an Fc-gamma RIII alpha chain and an Fc-epsilon RI gamma chain dimer with or without an Fc-epsilon RI beta chain and additional signaling components. The complex functions primarily as an activating receptor for IgG.
Identifier: GO:0033001
Synonyms: FcgRIII complex
Parent terms: is a Fc receptor complex
Aspect: cellular component
Evidence codes: IEA electronic annotation

Genes annotated directly (1):
- CD247 (CD247 molecule): part of, IEA
